Organism: Homo sapiens
Source: MSigDB 2026.2.Hs, KEGG MEDICUS pathways

Members (11):
- PARD3 (par-3 family cell polarity regulator)
- PARD6B (par-6 family cell polarity regulator beta)
- TJP1 (tight junction protein 1)
- PARD6A (par-6 family cell polarity regulator alpha)
- TJP2 (tight junction protein 2)
- ITGB1 (integrin subunit beta 1)
- PARD6G (par-6 family cell polarity regulator gamma)
- PRKCI (protein kinase C iota)
- JAM2 (junctional adhesion molecule 2)
- JAM3 (junctional adhesion molecule 3)
- ITGA4 (integrin subunit alpha 4)

Gene list: KEGG_MEDICUS_REFERENCE_JAM2_INTERACTIONS
Pathway Definition from KEGG: (JAM2/3,VLA4) == JAM2 -> (PARD3/6+PRKCI),TJP1/2. JAM2 interactions. Pathway ID: N01957. Pathway type: Reference. Pathway class: nt06546 IgSF CAM signaling.
Exact source: N01957
